climbing fiber
Homo sapiens, Gene Ontology annotations

The axon of inferior olive neuron that projects to the cerebellar cortex, largely via the inferior cerebellar peduncle. They range in diameter from 1-3 um and are myelinated until they enter the granule cell layer. They give off collaterals to the deep cerebellar nuclei. They synapse extensively with the dendrites of Purkinje cells in the molecular layer, where each fiber branches repeatedly to climb along the Purkinje cell dendritic tree. Each Purkinje cell is innervated by only a single climbing fiber.

Identifier: GO:0044301
Synonyms: climbing fibre
Parent terms: is a axon
Aspect: cellular component
Evidence codes: IEA electronic annotation; ISS sequence or structural similarity

Genes annotated directly (2):
- C1QL1 (complement C1q like 1): located in, IEA
- DAB2IP (DAB2 interacting protein): located in, ISS; IEA
